response to far red light
Arabidopsis thaliana, Gene Ontology annotations

Any process that results in a change in state or activity of a cell or an organism (in terms of movement, secretion, enzyme production, gene expression, etc.) as a result of far red light stimulus. Far red light is electromagnetic radiation of wavelength 700-800nm. An example of this response is seen at the beginning of many plant species developmental stages. These include germination, and the point when cotyledon expansion is triggered. In certain species these processes take place in response to absorption of red light by the pigment molecule phytochrome, but the signal can be reversed by exposure to far red light. During the initial phase the phytochrome molecule is only present in the red light absorbing form, but on absorption of red light it changes to a far red light absorbing form, triggering progress through development. An immediate short period of exposure to far red light entirely returns the pigment to its initial state and prevents triggering of the developmental process. A thirty minute break between red and subsequent far red light exposure renders the red light effect irreversible, and development then occurs regardless of whether far red light exposure subsequently occurs.

Identifier: GO:0010218
Synonyms: response to far red light stimulus
Parent terms: is a response to red or far red light
Child terms with annotated genes: response to continuous far red light stimulus by the high-irradiance response system (2); cellular response to far red light (11)
Aspect: biological process
Evidence codes: IBA biological aspect of ancestor; IDA direct assay; IEA electronic annotation; IEP expression pattern; IGI genetic interaction; IMP mutant phenotype; TAS traceable author statement

Genes annotated directly (57):
- ABCB19 (ATP binding cassette subfamily B19): acts upstream of or within, IMP PMID:15908594
- ABCI21 (P-loop containing nucleoside triphosphate hydrolases superfamily protein): acts upstream of or within, IEP PMID:17076805
- ACT2 (actin 2): acts upstream of or within, IEP PMID:17076805
- AGO1 (Stabilizer of iron transporter SufD / Polynucleotidyl transferase): acts upstream of or within, IGI with PHYA PMID:15829601
- ANK6 (Ankyrin repeat family protein): involved in, IMP PMID:21395597; IMP PMID:27143545
- AT1G45180 (RING/U-box superfamily protein): involved in, IDA PMID:39629967; IEA
- AT2G16365 (F-box family protein): involved in, IEP PMID:29263319
- AT2G47890 (B-box type zinc finger protein with CCT domain-containing protein): acts upstream of or within, IEP PMID:33367254
- AT4G13790 (SAUR-like auxin-responsive protein family): acts upstream of or within, IEP PMID:17076805
- AT4G34550 (F-box protein): involved in, IEP PMID:29263319
- AT5G42940 (RING/U-box superfamily protein): involved in, IDA PMID:39629967; IEA
- AT5G65300 (uncharacterized protein): involved in, IMP PMID:33281837
- CO (B-box type zinc finger protein with CCT domain-containing protein): acts upstream of or within, IMP PMID:18790998
- COI1 (RNI-like superfamily protein): acts upstream of or within, IMP PMID:20435902
- CRY1 (cryptochrome 1): involved in, IMP PMID:9733523
- DRT111 (D111/G-patch domain-containing protein): involved in, IMP PMID:28760995
- ELIP2 (Chlorophyll A-B binding family protein): acts upstream of or within, IEP PMID:17076805
- FAR1: acts upstream of or within, IMP PMID:18715961
- FHL (far-red-elongated hypocotyl1-like protein): acts upstream of or within, IGI with FHY1 PMID:16861711 | involved in, IDA PMID:21097709
- FHY1: acts upstream of or within, IMP PMID:30256472 | involved in, IMP PMID:11726703; IDA PMID:19482971; IDA PMID:21097709; IMP PMID:22582101
- FHY3 (far-red elongated hypocotyls 3): acts upstream of or within, IMP PMID:18715961
- GAI (GRAS family transcription factor family protein): acts upstream of or within, IEP PMID:17449805
- GI (gigantea protein (GI)): acts upstream of or within, IMP PMID:18790998
- GRF7: acts upstream of or within, IEP PMID:17076805 | involved in, IBA
- HB-2 (homeobox protein 2): acts upstream of or within, IEP PMID:8106086 | involved in, IBA
- HB4 (homeobox-leucine zipper protein 4): acts upstream of or within, IEP PMID:8106086 | involved in, IBA
- HFR1 (basic helix-loop-helix (bHLH) DNA-binding superfamily protein): involved in, IDA PMID:19482971
- HY5 (Basic-leucine zipper (bZIP) transcription factor family protein): acts upstream of or within, IEP PMID:17076805 | involved in, IBA
- IAA29 (indole-3-acetic acid inducible 29): acts upstream of or within, IEP PMID:17076805 | involved in, IBA
- LAF3 (Amidohydrolase family): involved in, IEP PMID:14645728; IMP PMID:14645728
- LHCB2.1 (photosystem II light harvesting complex protein 2.1): involved in, IDA PMID:26392145
- LHCB2.2 (photosystem II light harvesting complex protein 2.2): involved in, IDA PMID:26392145
- LHCB2.3 (photosystem II light harvesting complex protein 2.3): involved in, IDA PMID:26392145
- LSH1 (LIGHT-DEPENDENT SHORT HYPOCOTYLS-like protein (DUF640)): acts upstream of or within, IGI with PHYA PMID:14871309
- MBR1 (RING/U-box superfamily protein): involved in, IDA PMID:39629967; IEA
- MBR2 (RING/U-box superfamily protein): involved in, IDA PMID:39629967; IEA
- OXS3 (oxidative stress 3): involved in, IEP PMID:18980652
- PFT1 (phytochrome and flowering time regulatory protein (PFT1)): acts upstream of or within, IMP PMID:12815435
- PHYA (phytochrome A): involved in, IDA PMID:19482971
- PHYB (phytochrome B): acts upstream of or within, IMP PMID:23371951
- PKS1 (phytochrome kinase substrate 1): acts upstream of or within, IEP PMID:17076805
- PKS4 (phytochrome kinase substrate 4): acts upstream of or within, IEP PMID:35622862
- PRR5 (two-component response regulator-like protein): acts upstream of or within, IEP PMID:17076805
- PTAC12 (plastid transcriptionally active 12): acts upstream of or within, IMP PMID:25944101 | involved in, IEP PMID:20603003
- RFI2 (RING/U-box superfamily protein): involved in, IMP PMID:16384903; IMP PMID:16709197
- RGA1 (GRAS family transcription factor family protein): acts upstream of or within, IEP PMID:17449805
- RTFL13 (ROTUNDIFOLIA like 13): involved in, IEP PMID:37898648
- RTFL16 (ROTUNDIFOLIA like 16): involved in, IEP PMID:37898648
- RTFL17 (ROTUNDIFOLIA like 17): involved in, IEP PMID:37898648
- RTFL18 (ROTUNDIFOLIA like 18): involved in, IEP PMID:37898648
- RTFL21 (ROTUNDIFOLIA like 21): involved in, IEP PMID:37898648
- RUP1 (Transducin/WD40 repeat-like superfamily protein): acts upstream of or within, IEP PMID:17076805
- SIGE (sigma factor E): acts upstream of or within, IEP PMID:17076805
- SMP2 (Pre-mRNA splicing Prp18-interacting factor): involved in, IMP PMID:35222493
- SPA1 (SPA (suppressor of phyA-105) protein family): acts upstream of or within, IEP PMID:17076805
- UNE10 (basic helix-loop-helix (bHLH) DNA-binding superfamily protein): acts upstream of or within, IMP PMID:31732705
- XTH15 (xyloglucan endotransglucosylase/hydrolase 15): involved in, IEP PMID:14645728

Genes annotated directly: involved in, IBA (4):
HAT1, HAT2, HAT3, HYH

Shown not to apply (1):
- PMSR4 (peptide met sulfoxide reductase 4): involved in, TAS PMID:10806242

Further genes annotated to more specific terms (6):
BLH1, ELIP1, LAF1, PHYC, PHYD, PHYE
